response to fatty acid
Homo sapiens, Harmonizome dataset GO Biological Process Annotations 2015

Any process that results in a change in state or activity of a cell or an organism (in terms of movement, secretion, enzyme production, gene expression, etc.) as a result of a fatty acid stimulus. (Gene Ontology, GO_0070542)

Link: http://amigo.geneontology.org/amigo/term/GO:0070542
Set type: biological process

Genes (57):
AACS, AANAT, ACSL1, ADCY6, ADIPOQ, AKR1C2, AKR1C3, APOB, ASS1, BAD, CCL19, CCL21, CCN2, CCNB1, CCR7, CPS1, CPT1A, DGAT2, E2F1, EDN1, FABP3, FFAR1, FFAR2, FFAR3, GIPR,
GNB1, GNG2, GNPAT, HMGCL, INSIG2, KCNK4, MBP, OR51E2, OXT, PAX6, PDK3, PDK4, PDX1, PID1, PON1, PPARG, PPARGC1A, PTGDR, PTGER2, PTGFR, PTGS2, SERPINA7, SFRP1, SRC, SREBF1,
TGFBR3, TLR2, TNC, TNFSF4, UCP2, XRCC5, YY1
